# PMC5663527-oncotarget-08-83446-s002.xlsx-Table S3A FM Genes-ABL1 ABL1

Organism: Homo sapiens
Source: Enrichr library Rummagene kinases
Set type: gene sets mined from supplementary tables of open-access papers
Resource: https://rummagene.com/

Genes (320):
RAF1 CCND3 PRKDC HSP90AA1 PPP2R1A TENT5C CTNNB1 ZNF703 NPM1 PRKCI TSHR LZTR1 MAP2K4 ARFRP1 SPTA1 PRKAR1A GNAQ FBXW7 SDHA MYCLP1 MDM2 FANCC PAX5 KRAS NUP93
CYLD KLHL6 ERRFI1 TOP1 POLE DICER1 SF3B1 ATRX DNMT3A NOTCH3 ESR1 STAT4 MSH2 WT1 FLCN CUL3 IDH2 SRC TERT IGF2 FOXP1 KMT2A GATA1 CHD2 FANCE
ERBB2 MAP2K1 TNFRSF14 PRKN PALB2 FGFR2 KMT2C BRD4 IKZF1 JAK1 KDM6A GATA2 PDGFRA SOX10 NFKBIA RARA KMT2D CHD4 ARID2 CCNE1 AMER1 RNF43 MITF PTEN MSH6
NSD1 SMARCB1 CDK6 CHEK2 JUN SPEN MYD88 INHBA FLT1 AKT2 ETV6 RB1 ACVR1B CDKN1B CHEK1 RUNX1T1 CDK4 XPO1 EZH2 PBRM1 TGFBR2 PIK3CB PRSS8 TNFAIP3 RANBP2
FGFR1 CIC CTCF HSD3B1 SNCAIP GNA11 CREBBP FGF23 GATA6 EPHB1 GRM3 CBL FGF3 KDR MLH1 ZNF217 CDH1 PIK3C2B SOCS1 MED12 FGF6 PIK3CA KAT6A CCND1 FGF19
BTG1 BCR NTRK1 SOX2 FAT1 BCL2L1 PDGFRB BCL2L2 APC CDK12 FANCG CARD11 RET BARD1 RPTOR TSC1 PDCD1LG2 AKT1 AURKB BLM ARID1A GATA3 KIT MCL1 BTK
DAXX GLI1 CDK8 MAP2K2 ZBTB2 CTNNA1 AURKA BCL2 STAG2 SUFU CRLF2 ALK HSD3B2 NKX2-1 BCOR SETD2 GNAS DDR2 GATA4 IGF1R TMPRSS2 H3-3A NF1 AR IKBKE
MET PTPN11 PLCG2 PAK3 NOTCH2 MRE11 CDKN2A BRIP1 SMAD4 PREX2 TET2 FANCA ATR QKI BORCS8-MEF2B MEF2B MAP3K1 RBM10 MAGI2 KDM5A ARAF FRS2 STK11 IDH1 MTOR
MPL EP300 SOX9 CCN6 AKT3 FGFR3 PDK1 FANCD2 CRKL RAC1 NOTCH1 KEL SDHD RAD50 BRCA1 FGF4 PRDM1 ERBB4 ROS1 SLIT2 GSK3B GID4 EPHA3 CD79B DOT1L
SMAD3 ATM RAD51 NTRK3 MUTYH NF2 CDKN1A JAK3 CEBPA ETV4 ERBB3 HNF1A BAP1 FOXL2 SMARCA4 IL7R FAS TAF1L FGFR4 NRAS KEAP1 IRF2 CD274 FUBP1 MYB
GNA13 MDM4 SYK CDKN2C VHL LMO1 CBFB LYN EPHA7 AXL IRF4 PIK3R2 ADGRA2 LRP1B RUNX1 ETV1 FLT4 SMO AXIN1 BCORL1 BRAF PIK3CG IRS2 TP53 SDHC
ETV5 FH SMAD2 HGF FANCF TOP2A NFE2L2 EPHA5 PIK3R1 JAK2 U2AF1 MYCL ERG PMS2 STAT3 ABL2 PTCH1 FANCL FGF10 NTRK2 SDHB MYCN CD79A BRCA2 ASXL1
POLD1 HSP90AA4P CCND2 EGFR EMSY TSC2 ARID1B VEGFA FGF14 TAF1 KDM5C INPP4B CDKN2B GRIN2A SPOP MEN1 GABRA6 HRAS CSF1R H3-5

Study: PMC5663527
